GO term: negative regulation of the force of heart contraction
Species: Gallus gallus
Database: Gene Ontology annotations
Description: Any process that decreases the force of heart muscle contraction.
Identifier: GO:0098736
Parent terms: is a regulation of the force of heart contraction
Aspect: biological process
Evidence codes: IEA electronic annotation

Genes annotated directly (1):
- ATP2B4 (ATPase plasma membrane Ca2+ transporting 4): involved in, IEA
